ciforadenant
Homo sapiens, Probes & Drugs

Targets (4):
- ADORA2B (adenosine A2b receptor): biochemical pActivity 6.6; cellular pActivity 5.4
- ADORA2A (adenosine A2a receptor): antagonist; biochemical pActivity 8.48; cellular pActivity 7.13; drug target
- ADORA1 (adenosine A1 receptor): biochemical pActivity 6.81; cellular pActivity 6.72
- ADORA3 (adenosine A3 receptor): biochemical pActivity 5.56; cellular pActivity 5.6
